dopamine neurotransmitter receptor activity
Caenorhabditis elegans, Gene Ontology annotations

Combining with the neurotransmitter dopamine to initiate a change in cell activity.

Identifier: GO:0004952
Parent terms: is a postsynaptic neurotransmitter receptor activity
Child terms with annotated genes: dopamine neurotransmitter receptor activity, coupled via Gs (1); dopamine neurotransmitter receptor activity, coupled via Gi/Go (2)
Aspect: molecular function
Evidence codes: IDA direct assay

Genes annotated directly (2):
- dop-3 (Dopamine receptor 3): enables, IDA PMID:16001968
- dop-4 (Dopamine receptor 4): enables, IDA PMID:16001968

Further genes annotated to more specific terms (2):
dop-1 dop-2
